Relations of Homo sapiens SNAPC5 in curated interaction databases, through Pathway Commons

SNAPC5 interacts with AMOT (IntAct/BioGRID) [PMID 25416956, 32296183]; ARHGEF38 (IntAct/BioGRID) [PMID 32296183]; BATF (IntAct/BioGRID/HPRD) [PMID 16189514]; BFSP2 (IntAct/BioGRID) [PMID 32296183]; BLOC1S1 (IntAct/BioGRID) [PMID 32296183]; BRCC3 (IntAct/BioGRID/HPRD) [PMID 16189514]; CBY2 (IntAct/BioGRID) [PMID 32296183]; CCDC196 (IntAct/BioGRID) [PMID 32296183]; CDCA8 (IntAct/BioGRID) [PMID 32296183]; CREB5 (IntAct/BioGRID) [PMID 32296183]; CREBBP (BioGRID) [PMID 32238831]; CYTH1 (IntAct/BioGRID) [PMID 32296183, 33961781]; CYTH4 (BioGRID) [PMID 25416956]; DDIT3 (IntAct/BioGRID) [PMID 25416956]; EMILIN1 (IntAct/BioGRID) [PMID 32296183]; FAM9C (IntAct/BioGRID) [PMID 32296183]; GALR1 (IntAct/BioGRID) [PMID 32296183]; GORAB (IntAct/BioGRID) [PMID 32296183]; GRIPAP1 (IntAct/BioGRID) [PMID 32296183]; HMG20B (IntAct/BioGRID) [PMID 32296183]; ITGB3BP (IntAct/BioGRID) [PMID 32296183]; JUN (HPRD) [PMID 15867431]; LMO2 (IntAct/BioGRID) [PMID 32296183]; MBD3L1 (IntAct/BioGRID) [PMID 32296183]; MCRS1 (IntAct/BioGRID) [PMID 32296183].
SNAPC5 interacts with MYF5 (IntAct/BioGRID) [PMID 32296183]; NDEL1 (IntAct/BioGRID) [PMID 25416956, 32296183]; NMI (IntAct/BioGRID/HPRD) [PMID 16189514, 21516116, 25416956, 32296183]; NOL4 (IntAct/BioGRID/HPRD) [PMID 16189514, 25416956, 32296183]; NUDT10 (IntAct/BioGRID) [PMID 25416956]; NUP62 (IntAct/BioGRID) [PMID 25416956]; POC1A (BioGRID) [PMID 33961781]; POLR2J (IntAct/BioGRID) [PMID 32296183]; RNF4 (IntAct/BioGRID) [PMID 32296183]; S100Z (IntAct/BioGRID) [PMID 32296183]; SLFN11 (BioGRID) [PMID 33536335]; SNAPC1 (IntAct/BioGRID) [PMID 11056176, 26186194, 28514442, 33961781]; SNAPC4 (BIND/BioGRID/HPRD) [PMID 11056176, 33961781]; STMN4 (IntAct/BioGRID) [PMID 32296183]; TRAPPC2 (IntAct/BioGRID) [PMID 32296183]; TRAPPC2B (BioGRID) [PMID 32296183]; TRIM25 (BioGRID) [PMID 29117863]; TXLNB (IntAct/BioGRID) [PMID 32296183]; ZNF177 (IntAct/BioGRID) [PMID 32296183]; ZNRD2 (IntAct/BioGRID) [PMID 25416956].
SNAPC5 is in a complex with SNAPC1 (CORUM) [PMID 11056176]; SNAPC2 (CORUM) [PMID 11056176]; SNAPC3 (CORUM) [PMID 11056176]; SNAPC4 (CORUM) [PMID 11056176].